CYP19A1 (Homo sapiens): relations recorded in curated interaction databases

CYP19A1 interacts with A2M (IntAct) [PMID 17174955]; ACTB (IntAct) [PMID 17174955]; ACVR2A (BioGRID) [PMID 33961781]; ADCY3 (BioGRID) [PMID 33961781]; ALPP (IntAct) [PMID 17174955]; AMFR (BioGRID) [PMID 33961781]; APOD (IntAct) [PMID 17174955]; ARL8B (IntAct) [PMID 17174955]; ASAH1 (IntAct) [PMID 17174955]; ATF2 (BIND) [PMID 15546613]; ATG9A (BioGRID) [PMID 33961781]; ATP13A3 (BioGRID) [PMID 33961781]; ATP5F1A (IntAct) [PMID 17174955]; ATP5F1B (IntAct) [PMID 17174955]; ATP6V0D1 (IntAct) [PMID 17174955]; ATP6V1A (IntAct) [PMID 17174955]; ATP6V1B2 (IntAct) [PMID 17174955]; AXL (BioGRID) [PMID 33961781]; AZU1 (IntAct) [PMID 17174955]; CACNA2D1 (IntAct/BioGRID) [PMID 28514442]; CAPN6 (IntAct) [PMID 17174955]; CD109 (IntAct/BioGRID) [PMID 28514442]; CDKAL1 (BioGRID) [PMID 33961781]; CKMT1A (IntAct) [PMID 17174955]; CKMT1B (IntAct) [PMID 17174955].
CYP19A1 interacts with CLCN3 (BioGRID) [PMID 33961781]; CRBN (BioGRID) [PMID 32219443]; CREB1 (BIND) [PMID 15688015]; CTSG (IntAct) [PMID 17174955]; CYP11A1 (IntAct) [PMID 17174955]; CYP2S1 (BioGRID) [PMID 33961781]; CYP51A1 (BioGRID) [PMID 33961781]; DDOST (IntAct) [PMID 17174955]; DLST (IntAct) [PMID 17174955]; E2F1 (BIND) [PMID 11799066, 11799067]; E2F4 (BIND) [PMID 11799066, 11799067, 15525513, 15782160]; ESYT1 (BioGRID) [PMID 33961781]; FAAH (BioGRID) [PMID 33961781]; FANCG (HPRD) [PMID 11756225]; GAPDH (IntAct) [PMID 17174955]; GBA1 (IntAct) [PMID 17174955]; GLB1 (IntAct) [PMID 17174955]; GUSB (IntAct) [PMID 17174955]; H2AX (IntAct/BioGRID) [PMID 28514442]; HMGCR (BioGRID) [PMID 33961781]; HSPA5 (IntAct) [PMID 17174955]; HSPD1 (IntAct) [PMID 17174955]; JUN (BIND) [PMID 15546613, 15688015]; JUND (BIND) [PMID 15688015]; KLHL7 (BioGRID) [PMID 33961781].
CYP19A1 interacts with LRRC8E (BioGRID) [PMID 33961781]; MAOA (IntAct) [PMID 17174955]; MPO (IntAct) [PMID 17174955]; NCLN (BioGRID) [PMID 33961781]; NPLOC4 (IntAct/BioGRID) [PMID 28514442, 33961781]; NUDCD2 (BioGRID) [PMID 32665550]; PCNX3 (BioGRID) [PMID 33961781]; PDE3B (BioGRID) [PMID 33961781]; PDZD8 (BioGRID) [PMID 33961781]; POLR2A (BIND) [PMID 15899964]; PPP1R15B (BioGRID) [PMID 33961781]; PREB (BioGRID) [PMID 33961781]; PRTN3 (IntAct) [PMID 17174955]; RBL2 (BIND) [PMID 15525513]; RC3H2 (IntAct/BioGRID) [PMID 28514442, 33961781]; SCARB2 (IntAct) [PMID 17174955]; SGK3 (BioGRID) [PMID 33961781]; SLC12A4 (BioGRID) [PMID 33961781]; SLC25A5 (IntAct) [PMID 17174955]; SLC25A6 (IntAct) [PMID 17174955]; SNX14 (BioGRID) [PMID 33961781]; SREBF2 (BioGRID) [PMID 33961781]; STS (IntAct) [PMID 17174955]; TAF1 (BIND) [PMID 15899964, 15988478]; TAP2 (BioGRID) [PMID 33961781].
CYP19A1 interacts with TMEM131L (BioGRID) [PMID 33961781]; TMEM201 (BioGRID) [PMID 33961781]; TMX2 (BioGRID) [PMID 33961781]; TPP1 (IntAct) [PMID 17174955]; TYW1 (BioGRID) [PMID 33961781]; UBAC2 (BioGRID) [PMID 33961781]; UGT1A7 (BioGRID) [PMID 33961781]; VDAC1 (IntAct) [PMID 17174955]; VRK2 (BioGRID) [PMID 33961781].